# Abnormal Translation MP:0013272

Organism: Mus musculus
Source: Enrichr library MGI Mammalian Phenotype Level 4 2024
Set type: genes associated with a phenotype
Resource: http://www.informatics.jax.org/

Genes (12):
- Cdk5rap1 (CDK5 regulatory subunit associated protein 1)
- Csde1 (cold shock domain containing E1, RNA binding)
- Eef1d (eukaryotic translation elongation factor 1 delta)
- Eif3e (eukaryotic translation initiation factor 3, subunit E)
- Eif3f (eukaryotic translation initiation factor 3, subunit F)
- Lsm14b (LSM family member 14B)
- Manf (mesencephalic astrocyte-derived neurotrophic factor)
- Mrps12 (mitochondrial ribosomal protein S12)
- Mrps34 (mitochondrial ribosomal protein S34)
- Rack1 (receptor for activated C kinase 1)
- Rnh1 (ribonuclease/angiogenin inhibitor 1)
- Ythdf1 (YTH N6-methyladenosine RNA binding protein 1)
